FGFR4 (fibroblast growth factor receptor 4)
Homo sapiens, KEA3, prePPI library

Content: binding partners predicted by PrePPI

Interacting proteins (524):
MAPK6, SGK2, TEC, ESR1, EPS8L1, STK38, PTPN1, FGF22, FGF7, EPHB4, ZAP70, HMGB3, BMPR1B, DIRAS3, LRRK1, CD80, PACSIN1, CDC42BPG, PTPN2, RPS6KA4, IL12B, PRKCZ, IHH, LHX5, FES,
HIPK2, FLT1, MARK3, TXK, MAPK3, ALK, NSD3, NCK2, EPHA8, ADRB2, NGFR, FGF20, BMPR2, PTPRT, WIF1, FGR, LIMK1, CCNE1, MAP3K14, ERBB3, CEACAM21, CSNK2A1, PTPRG, LRATD2, BMPR1A,
FGF13, F7, CDH2, MYO3B, EPSTI1, SRMS, DDR2, IRAK3, TRAF2, CNTN5, PAPLN, PRTG, FGF2, ULK1, TNK2, SOCS3, IRS2, RAC2, LAMC3, MFAP3L, ARRB2, NCK1, MAPK14, MDM2, FGF6,
PRKD1, TGFBR1, CNTFR, DLG3, RPS6KA1, VTN, NPR1, SH2B2, KDM6B, GRAP, EGFR, FGF16, DIPK1B, MARK2, ALPK2, PTPRF, PRKCG, SMAD3, MAST2, SOS1, LTK, DOK4, OSGIN1, IGLON5, PSKH1,
TEX14, ALPK3, NEK9, CDK14, PRKCA, APP, JAK3, MAPK9, DIPK2B, NOTCH1, RYK, NLRP1, CLK3, VCAM1, CD300LG, MAP3K11, AURKA, CSNK2A3, JAK1, EBI3, PLK2, SIK1, MAP3K10, PCK1, HMCN2,
ERRFI1, CCND1, RXFP2, ITPR2, PKN3, ITK, FGF9, ITGB3, EPHA5, SHH, SPTBN1, ADAMTSL1, IZUMO1, NLK, PTK2, PRKACA, PKM, PAK2, TNNI3K, ANGPTL4, FSCN3, FGFRL1, KDR, CASC3, CAPN1,
BRAF, INPP5D, CAMK2B, INPPL1, CTNNB1, MAPK8IP1, NRBP1, CDK4, NUAK2, NTRK3, ITGB1, BAIAP2L2, STK3, SMARCB1, PLEKHA7, GSK3A, FGF3, BCAR1, FGF10, RASL10B, PHKG2, MFGE8, TGM2, UBC, PTK6,
THRSP, ANKK1, NKD2, CAMK2A, SOCS7, KRAS, MAST4, FGF18, KSR2, TIE1, CD86, ARHGEF38, MAP2K2, ABI1, LYN, STAT1, ABL2, BTK, GSK3B, LRRK2, BRCA1, IL6ST, TGFBR2, STAT5B, CDK5R1,
CLK2, IL34, ARAF, POU3F4, PKMYT1, CILP, INSRR, CAMK2G, BAIAP2, TTBK2, STYK1, SHOC2, GRB7, CDC42BPA, CHUK, CHRNB2, TNF, GUCY2D, MYLK, ITGB2, CDK15, SH2D6, ROR2, MXRA8, SYK,
PCSK9, FLT3, RPS6KA5, EPHA4, PSMD4, TTK, DYRK1A, SPRY1, LATS2, MAPK15, MAPKAPK2, PTK2B, FGF23, STAT3, FCAMR, GLCE, ERN2, SRC, THPO, FGFR2, CACNA2D2, RET, FIBP, PDGFB, HHIP,
PDX1, MUSK, CDK18, SCGB3A1, PRKACB, HSPA4, ICOSLG, TYRO3, MAP3K6, EPHB6, AXL, CDK1, FGF14, HAPLN2, MAP2K3, CDK2, PSMC3IP, PKDCC, ITGA5, PLK1, PRKCH, CDK5R2, BLK, PLK5, CNTN2,
PTPRS, LAMC1, CCNE2, ROS1, CXADR, KIT, CDK16, CSNK1E, CAMKK1, FGF12, CHAD, MAPK8IP2, DYRK1B, MET, SOCS1, RIMBP3B, VHL, CDC7, ERBB4, PRKCE, AMHR2, SFN, SUMO2, BRSK2, CAMK2D,
PAK3, PDLIM2, IL40, FGFBP3, CHEK1, MYO1E, NPTN, SNCA, TEK, RPS6KB2, YWHAE, INSR, ACVR1, JUP, UBD, STK11, OTX2, MAP3K9, POU3F2, GRB14, CCNA2, PRKCQ, RAF1, EPHA7, CD276,
SLK, MAPK8, TYK2, DDR1, LILRB1, PIK3R3, KALRN, IL6R, BMP2K, PRKCD, CDKN2A, FLT4, CD8B, FGF4, CDK5, EPHA1, CDK11B, NID1, THBS1, GRB2, FER, GRK2, MAPKAPK5, SORBS1, FGFR3,
IL1B, SNTA1, CSK, DIPK1A, LCP2, NUAK1, FGF1, NKX3-1, PAK4, LMTK1, CDK13, RNF20, PRKAA1, PRKCB, FSCN2, CDK6, MAP3K7, GAB2, CIT, IL31RA, FSTL4, ITPR3, HRH3, FGF8, STK25,
EPHB2, PFAS, MOS, CDK9, MERTK, FGF5, PIK3R1, BMX, KSR1, LRP2, NOXA1, VRK3, MAP3K21, STAT5A, FGFR4, EPHA2, MAP3K3, CSF1R, PKN1, ARHGEF37, SHC1, KLB, MAP3K8, MATK, MTA3,
FGF21, HIPK1, DAPK1, DAPK2, CASK, PDPK1, FYN, CRTAM, FRS3, CD4, DDX3X, FRK, IRAK1, MAP2K7, HUNK, CBLC, PRKD2, CAMKK2, HMGB2, EPHA6, IGF1R, MAP4K3, KL, CCND2, LRP5,
TRIB1, HNF4A, MST1R, FRS2, FLNA, NEK8, PRKAR2A, PTPN11, ERBB2, LAMB1, ITGB5, PDCD1LG2, SIK2, ROCK1, PDGFRB, BLID, ILK, CAMK1, YES1, RUNX1T1, FGF19, ULK4, PHKG1, NECTIN4, HRAS,
FN1, CALR, MAP3K4, NTRK2, EPHB1, AKT2, SHC3, MAP3K20, RIPK1, PTK7, HCK, MAST1, NRP1, PLCG1, TRIB3, LMTK3, TRIM28, FABP1, CD8A, PLS3, EPHA10, GRB10, JAK2, EPHB3, HOXA3,
TRAF6, STK35, EPHA3, FGFBP1, MAPK11, NEK6, MAP4K1, PEX5, NEXN, FGFR1, ACVR1B, ABL1, GRK5, RIPK2, FASLG, PAK1, SGK3, MAPK1, IGSF8, FGF11, SRPK2, DAPK3, ACVR2B, YWHAB, AKT1,
MYC, NRAS, ROR1, MAP3K5, RBPJ, LATS1, RPS6KB1, PDGFRA, PARD6G, CCNB1, LLGL2, STK26, VEGFA, MAP2K5, FGF17, NTRK1, TP53, MAPK12, LCK, LRRC24, NDST1, TTN, MAPK4, TTBK1
